Signature: Lung_Ye01_7genes
Species: Homo sapiens
Database: GeneSigDB
Description: Table 2. Calcium signaling genes; Alterations in the expression of calcium-related genes
Tissue: Lung
Study organism: Human
Platform: Custom Oligo Array
Source paper: PMID 11678601, Table21

Genes (7):
- ATP2A2 (ATPase sarcoplasmic/endoplasmic reticulum Ca2+ transporting 2)
- CALD1 (caldesmon 1)
- PCP4 (Purkinje cell protein 4)
- PPIA (peptidylprolyl isomerase A)
- PPP3CB (protein phosphatase 3 catalytic subunit beta)
- PPP3R1 (protein phosphatase 3 regulatory subunit B, alpha)
- SRI (sorcin)
